microRNA set: NONHSAG014373
Species: Homo sapiens
Database: miEAA, NPInter precursor

microRNAs (3):
hsa-mir-196a-2 hsa-mir-98 hsa-mir-6838
